Organism: Homo sapiens
Source: TISSUES (Jensen lab), knowledge channel; confidence from 1 to 5
Aspect: BrendaTissueOBO

Genes annotated directly: confidence 4, UniProtKB-RC (708):
61E3.4.4-001, A2M, AASDHPPT, ABCA6, ABCA7, ABCC10, ABHD17A, ACAD9, ACOT2, ACP5, ADAM19, ADAM8, ADCY4, ADGRA2, ADGRG5, AFAP1L1, AFF3, AGPAT4, AIM2, AKAP5, AKNA, ALDH16A1, ALDH9A1, ALKBH5, ALLC,
ALPK1, AMER1, AMOTL1, ANKRD27, ANO9, ANXA11, ANXA9, AP1S2, AP4M1, APOBEC3D, APOBEC3F, APOC3, ARHGAP1, ARHGAP19, ARHGAP24, ARHGAP30, ARHGAP9, ARHGEF40, ARHGEF5, ARL11, ARL6IP5, ARMC5, ATAD2, ATG16L2, AURKB,
B2M, BABAM1, BBS12, BBS9, BCL10, BCL2L11, BCORL1, BLK, BLOC1S5, BMF, BMP5, BOC, BRAT1, BUB3, C10orf105, C16orf54, C1QA, C1RL, CA1, CALCOCO1, CAMK2N2, CARD16, CARMIL3, CASP10, CASP2,
CASP5, CASP7, CCDC106, CCDC3, CCDC88B, CCL14, CCL15, CCL15-CCL14, CCL18, CCL19, CCL21, CCL22, CCL3L1, CCL3L3, CCNA1, CCNG1, CCNG2, CCNI, CCNL2, CCR4, CCRL2, CD163, CD19, CD2, CD22,
CD52, CD53, CD5L, CD68, CD72, CD79B, CDC20, CDH16, CDIP1, CDNF, CEACAM8, CELF6, CEP192, CETP, CFD, CFP, CGAS, CHD8, CHIT1, CHTF18, CISD1, CKAP4, CLDN19, CLEC17A, CLEC2A,
CLEC6A, CLEC7A, CMC2, CMTM4, CNDP2, CNGA1, CNOT12, CNPY3, CNR2, CNST, CNTRL, COL16A1, COL1A1, COL8A2, COMMD3, COP1, CPLX3, CPSF6, CR2, CRKL, CRLF2, CRTC3, CRYAA, CSNK1D, CTNS,
CTSC, CTSD, CTSK, CXCL16, CXCL6, CXCR4, CYB5R5, CYP7B1, CYSLTR1, DDX52, DEDD, DEFA1, DEFA1B, DEFA3, DENND1A, DENND2B, DENND6A, DERL2, DGCR6, DGCR6L, DGLUCY, DHX38, DNAH1, DNAJC5, DNALI1,
DNASE1L3, DNHD1, DOCK6, DOCK8, DOLK, DOT1L, DPP9, DRD5, DSTYK, DUSP22, DYSF, EED, EGFLAM, EHBP1L1, EIF3K, EIF3M, ELMOD3, EME2, EMP2, EMP3, ENY2, ERLIN1, ESAM, ESF1, EXOC3,
EXOC3L1, EXOG, FAM110B, FAM13A, FAM162A, FBF1, FBXO8, FCMR, FCRL4, FCRL6, FGD2, FGD5, FHOD1, FIZ1, FKBP11, FLCN, FLNA, FLT3LG, FRMD1, FRZB, FUCA1, FUNDC2, FYCO1, FYRD1, FZD5,
GAB3, GALNT10, GANC, GAREM2, GAS6, GBP4, GDPD2, GEMIN5, GGPS1, GGT7, GIMAP1, GIMAP8, GINS2, GJA4, GLMP, GLRX, GLRX3, GNA14, GOLT1B, GPBAR1, GPN1, GPN3, GPR132, GPR137B, GPR18,
GPRASP2, GRAP2, GSTK1, GTF3C5, GYPC, GZMM, H0YN99_HUMAN, H1-2, H1-3, H1-4, H1-5, H2AC11, H2AC13, H2AC15, H2AC16, H2AC17, H2BC10, H2BC4, H2BC6, H2BC7, H2BC8, H3C1, H3C10, H3C11, H3C12,
H3C2, H3C3, H3C4, H3C6, H3C7, H3C8, HAPLN3, HBA1, HBA2, HBB, HBZ, HCAR1, HCK, HCLS1, HDAC3, HELB, HELZ2, HMCES, HPN, HS3ST3A1, HSD17B4, HSH2D, HSPBP1, HSPD1, ICMT,
ICOSLG, IFFO2, IFIH1, IFIT5, IFNA5, IFNLR1, IGFBP3, IKZF3, IL17RC, IL23A, IL4I1, IL7R, IMPDH1, IMPDH2, INMT, INPP5J, IRAK4, IRF3, IRF4, IRF7, ITGA2B, ITGAD, ITGB2, ITPR1, JADE2,
JAML, JUND, KANK2, KCNJ11, KCNK17, KCNMB3, KDM2A, KGD4, KHDRBS2, KICS2, KIR3DX1, KLF2, KLHL21, KLHL6, KLRG1, KLRK1, KNDC1, L3MBTL2, LAG3, LAMC3, LAMTOR3, LAPTM5, LARP7, LAS1L, LEFTY1,
LEMD2, LGALS1, LGALS9, LILRB2, LOXL2, LPCAT1, LPXN, LRRC25, LSM3, LTB, LTBP3, LTF, LUZP1, LY86, LY9, MAN2B1, MAP3K11, MAPK7, MAPK8IP3, MBTPS1, MED15, MEF2B, MEGF6, MELK, METRNL,
METTL5, MIB2, MICAL1, MICALL2, MIGA2, MLLT6, MMD, MOB3C, MOV10, MPEG1, MPZL2, MRAS, MREG, MRPS15, MRPS25, MS4A4A, MS4A6A, MS4A7, MSANTD4, MSLN, MSTO1, MTIF3, MTO1, MVB12B, MYD88,
MYL4, MYLK4, MYNN, MYO1F, MYO1G, MYO7B, NAA16, NBEAL2, NDRG3, NDRG4, NECAP2, NEK9, NFAM1, NIBAN1, NKX2-3, NKX2-5, NLRC5, NOS3, NOX5, NPIPB3, NPPB, NR0B2, NR2F2, NR5A1, NRBF2,
NSD2, NSD3, NSL1, NSMCE3, NTHL1, NUBP1, NUDCD1, NUDT2, NUDT9, NUP210, NXT2, OGFR, OLFML3, OSBPL5, OSTC, P2RX5, P2RY13, PADI4, PAPLN, PARVG, PAX5, PCDH18, PCID2, PCNX2, PCYOX1L,
PDCD4, PDCL3, PDE9A, PDLIM2, PDPK1, PEAR1, PEF1, PGGHG, PHB2, PHLDB1, PHLDB2, PIDD1, PIGO, PIK3AP1, PIK3R5, PKN2, PLA2G2A, PLA2G2D, PLA2G2F, PLA2G7, PLAAT4, PLAC8, PLCG2, PLCH2, PLEK,
PLEKHG2, PLEKHG3, PLEKHG4, PLEKHG5, PLEKHM1, PLVAP, PM20D1, PMEL, PNPLA7, POLK, POLQ, POLR1B, POU2AF1, PPARD, PPP1R16A, PPP1R3E, PPY, PRELP, PRF1, PRMT2IP, PRMT7, PRRC1, PSME1, PTEN, PYCR3,
QTRT1, RAB11FIP1, RAB3GAP2, RAB6A, RABIF, RAD52, RAPGEF1, RASA2, RASAL3, RASGRP2, RB1CC1, RBBP6, RBL2, RBP5, RELT, RHBDF2, RHOT2, RIC1, RIN3, RNASET2, RND3, RNF13, RNF213, RNF31, RPE,
RPL37A, RPP14, RPS7, RRN3, RSF1, RSL24D1, S100A4, S1PR4, SAMD9L, SAP25, SASH3, SBNO2, SCAF1, SCIMP, SDHAF3, SDK1, SEC31A, SEMA3G, SEPTIN1, SEPTIN10, SERPINA9, SERPINI2, SG223_HUMAN, SGCA, SH2D1B,
SH3RF3, SHANK3, SHROOM3, SIGLEC1, SIGLEC10, SIGLEC15, SIGLEC7, SIGLEC8, SIK1, SIRT6, SIRT7, SLAMF6, SLAMF7, SLC11A1, SLC12A7, SLC17A9, SLC27A3, SLC35E2B, SLC35H1, SLC37A2, SLC38A11, SLC38A12, SLC43A2, SLC46A1, SLC49A3,
SLC9A9, SLFN11, SLIRP, SMAD2, SMIM8, SNAPC5, SNED1, SNX29, SP110, SP2, SPATA13, SPINK1, SPINK8, SPMIP4, SPN, SPOCD1, SPSB2, SREBF1, SSPN, SSR4, ST6GAL1, STAB2, STARD3, STK16, STK40,
STON2, SUDS3, SULT1C2, SULT1E1, SWSAP1, SYNE1, SYNE2, SZT2, TADA2A, TAF1C, TAGAP, TANK, TAOK3, TBK1, TBX5, TBX6, TCAF2, TCEA3, TCF4, TEN1, THEMIS, TIGIT, TIRAP, TLR10, TLR4,
TMC6, TMC8, TMCO6, TMEM107, TMEM150C, TMEM259, TMEM60, TMUB1, TNFAIP6, TNFRSF10B, TNFRSF10C, TNFRSF11A, TNFRSF13B, TNFRSF14, TNFRSF19, TNFSF12, TNFSF13, TNFSF13B, TNFSF14, TNPO1, TNS3, TP53RK, TPD52, TRA2B, TRAF1,
TRAF2, TRIM17, TRIM28, TRIM56, TRIM68, TRUB1, TSNAX, TTYH3, U2AF1, UBE2J1, UBIAD1, UBR4, UBTD2, UCKL1, UCP2, UNC13D, UNC93A, USHBP1, USP3, USP47, VASP, VAV1, VMP1, VOPP1, VPREB3,
VPS29, VSIR, WASHC2A, WDFY4, WDR81, XAB2, ZBP1, ZBTB18, ZDHHC4, ZFP37, ZFTRAF1, ZFY, ZKSCAN1, ZMIZ2, ZNF160, ZNF17, ZNF180, ZNF366, ZNF444, ZNF503, ZNF521, ZNF527, ZNF563, ZNF587, ZNF598,
ZNF614, ZNF710, ZNF713, ZNF789, ZSCAN18, ZSCAN25, ZSWIM4, ZZZ3

Term: spleen
A highly vascular ductless organ that is located in the left abdominal region near the stomach or intestine of most vertebrates and is concerned with final destruction of red blood cells, filtration and storage of blood, and production of lymphocytes.
Identifier: BTO:0001281
Parent terms: is a lymphoid tissue; is a viscus; part of immune system
Child terms with annotated genes: dendritic cell (88)
